GO term: negative regulation of mitochondrial membrane permeability involved in apoptotic process
Species: Gallus gallus
Database: Gene Ontology annotations
Description: Any negative regulation of mitochondrial membrane permeability that is involved in apoptotic process.
Identifier: GO:1902109
Synonyms: negative regulation of mitochondrial membrane permeability involved in apoptotic cell death; negative regulation of mitochondrial membrane permeability involved in apoptotic programmed cell death; negative regulation of mitochondrial membrane permeability involved in programmed cell death by apoptosis; negative regulation of transport across mitochondrial membrane involved in apoptotic cell death; negative regulation of transport across mitochondrial membrane involved in apoptotic process; negative regulation of transport across mitochondrial membrane involved in apoptotic programmed cell death
Parent terms: is a negative regulation of mitochondrial membrane permeability; is a regulation of mitochondrial membrane permeability involved in apoptotic process
Aspect: biological process
Evidence codes: IEA electronic annotation

Genes annotated directly (1):
- ACAA2 (acetyl-CoA acyltransferase 2): involved in, IEA
